# Defensins

Organism: Rattus norvegicus
Source: Reactome, Enrichment Map gene sets
Note: members projected from human orthologs

Genes (37):
- Art1 (ADP-ribosyltransferase 1)
- Ccr6 (C-C motif chemokine receptor 6)
- Cd4 (Cd4 molecule)
- Defa24 (defensin alpha 24)
- Defa3 (defensin alpha 3)
- Defa31 (defensin alpha 31)
- Defa5 (defensin alpha 5)
- Defa6 (defensin alpha 6)
- Defa8 (defensin alpha 8)
- Defa9 (defensin alpha 9)
- Defal1 (defensin alpha-like 1)
- Defb1 (defensin beta 1)
- Defb14 (defensin beta 14)
- Defb17 (defensin beta 17)
- Defb18 (defensin beta 18)
- Defb21 (defensin beta 21)
- Defb24 (defensin beta 24)
- Defb25 (defensin beta 25)
- Defb28 (defensin beta 28)
- Defb30 (defensin beta 30)
- Defb36 (defensin beta 36)
- Defb4 (defensin beta 4)
- Defb42 (defensin beta 42)
- Defb43 (defensin beta 43)
- Defb44 (defensin beta 44)
- Defb47 (defensin beta 47)
- ENSRNOG00000064390
- LOC102554637 (anionic trypsin-2-like)
- Np4 (defensin NP-4 precursor)
- Prss1 (serine protease 1)
- Prss2 (protease, serine, 2)
- Prss2l1 (protease, serine, 2 like 1)
- Prss3 (serine protease 3)
- Tlr1 (toll-like receptor 1)
- Tlr2 (toll-like receptor 2)
- Try10 (trypsin 10)
- Try5 (trypsin 5)

Identifier: R-RNO-1461973.1
